Set: Seminiferous_tubule
Species: Homo sapiens
Database: Enrichr library Jensen TISSUES
Set type: genes or proteins expressed in a tissue or cell type
Resource: http://tissues.jensenlab.org/

Genes (27):
- ACR (acrosin)
- BCL6B (BCL6B transcription repressor)
- CASP3 (caspase 3)
- CREM (cAMP responsive element modulator)
- CYP11A1 (cytochrome P450 family 11 subfamily A member 1)
- DAZ1 (deleted in azoospermia 1)
- DAZ4 (deleted in azoospermia 4)
- DAZL (deleted in azoospermia like)
- DDX4 (DEAD-box helicase 4)
- DNTT (DNA nucleotidylexotransferase)
- DSPP (dentin sialophosphoprotein)
- GFRA1 (GDNF family receptor alpha 1)
- GNRH1 (gonadotropin releasing hormone 1)
- H2BC1 (H2B clustered histone 1)
- KIT (KIT proto-oncogene, receptor tyrosine kinase)
- LDHC (lactate dehydrogenase C)
- NANOS2 (nanos C2HC-type zinc finger 2)
- POU5F1 (POU class 5 homeobox 1)
- PRM2 (protamine 2)
- STAR (steroidogenic acute regulatory protein)
- STRA8 (stimulated by retinoic acid 8)
- SYCP1 (synaptonemal complex protein 1)
- SYCP3 (synaptonemal complex protein 3)
- TNP1 (transition protein 1)
- TNP2 (transition protein 2)
- TP53 (tumor protein p53)
- ZBTB16 (zinc finger and BTB domain containing 16)
